large labellar taste bristle
Drosophila melanogaster, FlyBase phenotype annotations (phenotypic class, or the anatomical structure affected)

Largest of the three main labellar taste bristle types, it is approximately 35 micrometers long (Shanbhag et al., 2001). These taste bristles contain the sensory dendrites of four gustatory receptor neurons (Shanbhag et al., 2001), with mostly invariant receptor expression (Weiss et al., 2011; Jaeger et al., 2018), and one mechanosensory neuron (Shanbhag et al., 2001). The gustatory neurons can respond to sugars, salt and water (Meunier et al., 2003; Fujishiro et al., 1984). Large taste bristles do not respond to bitter stimuli and their gustatory receptor neurons do not express the bitter receptor Gr66a (Weiss et al., 2011).

Identifier: FBbt:00007411
Synonyms: L-type sensillum; long labellar taste bristle; lTB
Parent terms: is a labellar taste bristle; part of labellar cap
Child terms with annotated genes: L-type sensillum L1 (3); L-type sensillum L4 (1); L-type sensillum L6 (2); L-type sensillum L7 (1)

Genes whose perturbation gives this phenotype (8):
- Obp49a (Odorant-binding protein 49a): Obp49a<1> PMID:38278077; Obp49a<1> PMID:41192484
- Galphao (G protein alpha subunit o): Gαo<NP3200> PMID:20940344; Gαo<EP2154> PMID:20940344
- Gr5a (Gustatory receptor 5a): Gr5a<ΔEP19> PMID:16763022; Gr5a<ΔEP5> PMID:17988633
- Ir56b (Ionotropic receptor 56b): Ir56b<MB09950> (adult stage) PMID:38573740
- Ir25a (Ionotropic receptor 25a): Ir25a<2> (adult stage) PMID:38573740
- Ir76b (Ionotropic receptor 76b): Ir76b<1> (adult stage) PMID:38573740
- Gr64a (Gustatory receptor 64a): Gr64a<1> PMID:17988633
- Ir7c (Ionotropic receptor 7c): Ir7c<GAL4> (adult stage) PMID:38573740

Further genes annotated to more specific terms (1):
- OtopLa (Otopetrin-like a)
